short thumb
Homo sapiens, Harmonizome dataset HPO Gene-Disease Associations

Hypoplasia (congenital reduction in size) of the thumb. (Human Phenotype Ontology, HP_0009778)

Link: http://compbio.charite.de/hpoweb/showterm?id=HP:0009778
Set type: phenotype
Association: gene-phenotype associations by mapping disease genes to disease phenotypes
Measurement: association by data aggregation

Genes (35):
MIR17HG, HOXD13, FANCC, DHCR7, HOXA13, SEMA3E, CHD7, DHODH, SLX4, MGP, RPS19, PCNT, ESCO2, SUFU, EIF4A3, TFAP2A, COL2A1, IHH, FANCE, SALL4, PTCH2, NOG, RECQL4, PALB2, RAD51C,
FLNA, BRIP1, SETBP1, FANCD2, CANT1, FANCA, PTCH1, ACVR1, GDF5, BRCA2
